# fhod1

Organism: Homo sapiens
Source: Harmonizome dataset GeneRIF Biological Term Annotations
Set type: biological term
Association: gene-biological term associations from literature-supported statements describing functions of genes
Measurement: association by literature curation

formin homology 2 domain containing 1. This gene encodes a protein which is a member of the formin/diaphanous family of proteins. The gene is ubiquitously expressed but is found in abundance in the spleen. The encoded protein has sequence homology to diaphanous and formin proteins within the Formin Homology (FH)1 and FH2 domains. It also contains a coiled-coil domain, a collagen-like domain, two nuclear localization signals, and several potential PKC and PKA phosphorylation sites. It is a predominantly cytoplasmic protein and is expressed in a variety of human cell lines. [provided by RefSeq, Jul 2008] (NCBI Entrez Gene Database, 29109)

Genes (10):
PPM1F, CASP3, MIR200C, FHOD1, ROCK1, SRC, SIRPA, FZR1, AURKB, PRKG1
